trans-1,2-dihydro-1,2-naphthalenediol
Homo sapiens, Harmonizome dataset CTD Gene-Chemical Interactions

Link: http://ctdbase.org/detail.go?type=chem&acc=C507866
Set type: chemical
Association: gene-chemical associations by manual literature curation
Measurement: association by literature curation

Genes (11):
CYP1A1, CYP1A2, CYP1B1, CYP2A6, CYP2B6, CYP2C19, CYP2C8, CYP2C9, CYP2D6, CYP2E1, CYP3A4
